Gene list: GOBP_RESPONSE_TO_ARACHIDONATE
Species: Mus musculus
Database: MSigDB 2026.2.Mm, GO biological process
Description: response to arachidonate
Exact source: GO:1904550

Members (5):
Hmox1, Kcnk10, Kcnk2, Kcnk4, Ppp5c
